GO term: response to activity
Species: Canis lupus familiaris
Database: Gene Ontology annotations
Description: Any process that results in a change in state or activity of a cell or an organism (in terms of movement, secretion, enzyme production, gene expression, etc.) as a result of an activity stimulus.
Identifier: GO:0014823
Parent terms: is a response to stimulus
Child terms with annotated genes: response to muscle activity (6)
Aspect: biological process
Evidence codes: IEA electronic annotation; ISS sequence or structural similarity

Genes annotated directly (4):
- CRY1 (cryptochrome circadian regulator 1): involved in, IEA
- CRY2 (cryptochrome circadian regulator 2): involved in, IEA
- GCG (glucagon): involved in, IEA; ISS
- IL6 (interleukin 6): involved in, ISS

Further genes annotated to more specific terms (6):
ITGB1, FN1, RYR2, FNDC5, ITGA5, PERM1
